Gene set: MP:0010574 aorta dilation
Species: Mus musculus
Database: Enrichr library MGI Mammalian Phenotype 2017
Set type: genes associated with a phenotype

Genes (10):
- Atp7a (ATPase, copper transporting, alpha polypeptide)
- Krit1 (KRIT1, ankyrin repeat containing)
- Lsm1 (LSM1 homolog, mRNA degradation associated)
- Mrtfb (myocardin related transcription factor B)
- Klf15 (Kruppel-like transcription factor 15)
- Rest (RE1-silencing transcription factor)
- Hbegf (heparin-binding EGF-like growth factor)
- Spart (spartin)
- Tmbim1 (transmembrane BAX inhibitor motif containing 1)
- Pdgfb (platelet derived growth factor subunit B)
